# folic acid metabolic process

Organism: Dictyostelium discoideum
Source: Gene Ontology annotations
Aspect: biological process
Evidence codes: IBA biological aspect of ancestor

The chemical reactions and pathways involving folic acid, pteroylglutamic acid. Folic acid is widely distributed as a member of the vitamin B complex and is essential for the synthesis of purine and pyrimidines.

Genes annotated directly (1):
- DDB_G0286755 (dihydrofolate reductase): involved in, IBA

Further genes annotated to more specific terms (3):
DDB_G0280291, ptsA, DDB_G0280767

Identifier: GO:0046655
Synonyms: folate metabolic process; folate metabolism; folic acid metabolism; vitamin B9 metabolic process; vitamin B9 metabolism; vitamin M metabolic process
Parent terms: is a folic acid-containing compound metabolic process; is a dicarboxylic acid metabolic process
Child terms with annotated genes: folic acid biosynthetic process (2); folic acid catabolic process (1)
